Transcription factor: CPEB1 (cytoplasmic polyadenylation element binding protein 1)
Species: Homo sapiens
Database: ChEA3 tissue library, ovary
Content: genes co-expressed with the factor in samples of this tissue

Co-expressed genes (300):
RMDN2, CRB1, POTED, TEX26, DZIP1, ANKRD62, CDH9, PRAMEF1, RP11-350G24.2, KCNH7, TAS2R13, PKD1L3, ROPN1B, GRM3, NBPF22P, GOLGA6L22, PPP1R17, CH17-64J14.4, EML6, RP11-123C21.2, RPA4, SIGLECL1, UGT3A1, MISFA, MDGA2,
BRCC3P1, HCN1, ZNF285, RP4-701O16.5, OPRPN, CRIPTO3, FABP7, RP11-15G8.1, RGSL1, RP11-381O7.3, RP11-497J7.4, ARGFX, ANKRD36BP2, ZNF705G, SPACA5, ZC3H13, WDR93, TTLL2, SLC44A3, UPP2, NME7, PLA2G1B, ERC2, PRR20A, PRR20B,
PRR20D, PRR20E, PRR20C, CCDC148, ST13P11, LRRC37A7P, TRPM3, RELCH, GSDMA, PLAC8L1, INCA1, CFAP65, AC005040.3, DPRX, LY9, KCNH1, RP11-346I3.2, OR11H3P, ST6GALNAC3, ARHGAP23P1, SLC17A1, CTC-490E21.13, GAPT, RPS4XP14, TCERG1L,
SLC13A1, FAAP24, HMGB3P11, NIPSNAP3B, OSBPL6, SLC10A2, PRDM7, TRPM1, SMIM2, RP11-629F19.1, AOX2P, SCN8A, EYS, RPL36AP48, NHLH1, OR52N4, KLRK1, FAM231B, IGHV1OR16-2, CCDC144BP, CCKAR, SLC5A8, UGT1A11P, HTR5BP, CELF4,
CHRM1, AC091493.1, BCORP1, SPATA4, RP11-314N2.2, API5P1, RP11-624D20.1, OR3A3, NF1P12, RP11-484L7.1, DHRS7C, MAGEB10, AC005307.3, GALP, HTN1, MBL3P, CNPY1, LRRC69, ASB4, ACTG1P23, OR4A7P, GPM6A, RP11-318K12.1, OR4D5, RP11-25J3.2,
RP11-210K20.6, OR7E35P, RP11-504E21.1, RP11-400G3.3, HMGB1P17, ZNF662, OR7E26P, GAPDHP24, CTD-2315A10.2, MAPRE1P1, RP11-391J13.1, DGKI, HNRNPA1P28, RP11-323K10.1, OR4A43P, RP11-758H6.1, CTD-2593A12.3, MTHFD2P7, MLECP1, IQUB, RP11-4K3__A.3, SSR1P2, RP11-485B17.10, RPSAP68, RP11-560B16.5,
AL590763.5, IGHV3-75, HNRNPKP1, H3P38, OR56A7P, RP11-777B9.1, SAP18P3, RP11-383G6.4, ADAM20P3, RP11-420O16.2, THAP12P4, RP1-13D10.2, RP6-127F18.2, XRCC6P2, BRD9P1, EI24P3, PDE3B, PNN, RP11-216N21.1, RP11-546B8.3, RP11-737O24.3, RABL2B, MIPEPP1, RP11-487I5.4, OR7E59P,
RPGRIP1L, MTATP6P4, HMGB3P22, ASS1P5, AP001425.14, HNRNPLP1, NECAP1P2, CTD-2299E8.1, ABC14-864958H18.2, ZNF578, PRAMEF18, SRRM4, CNTNAP3B, TCEAL5, RP11-187E13.3, SMYD4, QTMAN, NTAN1, NME9, CCDC141, DDX11L8, CATSPERB, MAGEE2, RP11-430G17.1, NBPF5P,
IGKV1D-42, CHRM5, PABIR3, RP11-440D17.2, RP3-486D24.1, UBE2Q2P6, OR7A3P, PSG3, SNX18P7, ADCY10, RP11-1167A19.6, AC004980.10, CERS3, RP11-1003J3.1, AC241377.1, RNASEH2B, RP11-434C1.6, TRAV10, RP11-24B13.2, KCNS2, PRDM14, RP11-345E19.2, GNG7, GTF2H2B, PEBP4,
TDRD12, MLLT3, RP11-794C22.2, ELAVL2, SLITRK1, TAS2R39, RPS3AP46, RP11-465I4.3, RCBTB2P1, RP11-334L9.1, WASHC2EP, PPP1R42, SYCP3, AC074141.3, CEP135, DCD, SEPTIN12, FLG2, ARL17B, LRRC36, SUMO2P1, CATSPERT, ACTG1P4, ARHGAP15, RP11-65N13.6,
RP11-195B21.3, KRT18P55, TTLL13, SLC15A1, TMEM40, CEACAM20, RP11-2I17.1, NOX5, RP11-608O8.2, PSG8, RIPPLY3, EXOG, GPR156, INSC, KCNJ2, HCRTR2, CEP162, DISP1, TTC41P, PRSS45P, AC007237.2, CCDC77, LRRC37B, ENDOU, CFAP251,
GCM1, KCNJ6, DNAH9, TTLL5, FOXN1, SPATA31C1, RHOXF2, TPH1, CELA3B, RSKR, GCSAM, AC073065.3, RANBP17, GEMIN6, SNX29P2, NPIPB15, CEP57L1, TAS2R31, GXYLT1P3, SPP2, RP3-391O22.3, CSAG3, ADCY2, MOXD2P, CLEC1B
